Set: MP_ABNORMAL_GIRDLE_JOINT_MORPHOLOGY
Species: Mus musculus
Database: MSigDB 2026.2.Mm, Mammalian Phenotype Ontology
Description: any structural anomaly of any skeletal joint that is part of an appendage girdle region
Exact source: MP:0030818

Members (12):
Ccn3, Fign, Gsc, Idua, Rln1, Bmper, Ank, Comp, Hoxc10, Trp63, Zeb1, Phex
